Set: dao
Organism: Homo sapiens
Source: Harmonizome dataset GeneRIF Biological Term Annotations
Set type: biological term
Association: gene-biological term associations from literature-supported statements describing functions of genes
Measurement: association by literature curation
D-amino-acid oxidase. This gene encodes the peroxisomal enzyme D-amino acid oxidase. The enzyme is a flavoprotein which uses flavin adenine dinucleotide (FAD) as its prosthetic group. Its substrates include a wide variety of D-amino acids, but it is inactive on the naturally occurring L-amino acids. Its biological function is not known; it may act as a detoxifying agent which removes D-amino acids that accumulate during aging. In mice, it degrades D-serine, a co-agonist of the NMDA receptor. This gene may play a role in the pathophysiology of schizophrenia. [provided by RefSeq, Jul 2008] (NCBI Entrez Gene Database, 1610)

Genes (9):
AOC1 PPP3CC DAOA-AS1 DAO NRG1 ICAM1 DAOA DTNBP1 GRM3
